Organism: Rattus norvegicus
Source: Gene Ontology annotations
Aspect: biological process
Evidence codes: IEP expression pattern; IMP mutant phenotype; ISO sequence orthology

Genes annotated directly (6):
- Alk (ALK receptor tyrosine kinase): acts upstream of or within, ISO
- Ar (androgen receptor): involved in, IMP PMID:28776866
- Atp1a3 (ATPase Na+/K+ transporting subunit alpha 3): acts upstream of or within, ISO
- Grin2a (glutamate ionotropic receptor NMDA type subunit 2A): involved in, IEP PMID:26679226
- Ppp1r15a (protein phosphatase 1, regulatory subunit 15A): involved in, IEP PMID:23644055
- Vps13a (vacuolar protein sorting 13 homolog A): acts upstream of or within, ISO

GO term: response to environmental enrichment
Any process that results in a change in state or activity of an organism (in terms of movement, secretion, enzyme production, gene expression, etc.) as a result of the provision of a combination of complex inanimate and social stimulations in the organism's housing environment.
Identifier: GO:0090648
Parent terms: is a response to external stimulus
